Organism: Homo sapiens
Source: Harmonizome dataset GeneSigDB Published Gene Signatures
Set type: PubMedID
Association: gene-PubMedID associations by PubMedID of publication reporting gene signature
Measurement: association by data aggregation

Genes (1415):
AAK1, AARS2, AASDH, ABCA1, ABCB6, ABCC4, ABCC6, ABCC9, ABCD3, ABHD13, ABHD14A, ABHD14B, ABHD4, ABI3BP, ABL1, ABL2, ABLIM1, ABLIM3, ACAD11, ACADS, ACBD4, ACE, ACHE, ACO1, ACTR8,
ACVR1, ADA, ADAM23, ADAM33, ADAM9, ADAMTS16, ADAMTS2, ADAMTS7, ADAMTS9, ADAMTSL1, ADGRA2, ADGRE2, ADGRL2, ADIPOR1, ADRA2A, AFF4, AGK, AGO1, AGO4, AGRN, AHNAK, AIG1, AK1, AK3, AKAP13,
AKR7A3, ALDH1B1, ALDH3A1, ALDH3A2, ALDH6A1, ALDOC, ALPK1, AMOTL2, AMY2B, ANAPC1, ANAPC2, ANAPC4, ANGPTL2, ANK1, ANKHD1, ANKRD13A, ANKRD13B, ANKRD20A11P, ANKRD28, ANKRD29, AOC2, AP1S1, AP4B1, APBB1IP, APBB2,
APBB3, APLP1, APMAP, APOBEC3C, APOE, APOL2, APOL6, AQR, AR, ARF1, ARHGAP23, ARHGAP5, ARHGEF18, ARHGEF3, ARHGEF9, ARID1B, ARID4A, ARID5B, ARL14EP, ARMC10, ARPC1B, ARRB1, ARRB2, ARSA, ARSD,
ARVCF, ASAH1, ASB10, ASB16, ASB3, ASCC1, ASCC3, ATF1, ATG4A, ATM, ATOSB, ATP10B, ATP5F1C, ATP5MG, ATP6V1G2, ATP6V1H, ATP7A, AVIL, AVPR2, AZIN2, B3GNT1, BAALC, BAG2, BANK1, BBC3,
BBS5, BCL2L1, BCL2L14, BDH2, BET1, BICD1, BICRAL, BIRC7, BLCAP, BLOC1S2, BLOC1S6, BMP1, BMP2K, BMP5, BPNT1, BRD4, BRPF3, BTG2, BTN2A3P, BTN3A1, C1QTNF1, C1R, C1RL, C2, C4orf33,
C6orf136, C7orf25, C8orf44, C8orf74, CA1, CAB39L, CABYR, CACNA2D4, CACNG8, CALCOCO1, CALD1, CALU, CAP2, CAPN3, CARF, CARM1, CASC2, CASD1, CASKIN2, CASP1, CASP10, CASP2, CASP9, CAST, CAT,
CAVIN2, CBARP, CBFA2T2, CBLB, CCDC106, CCDC186, CCDC24, CCDC43, CCDC51, CCDC62, CCDC71, CCDC85A, CCDC90B, CCL1, CCL2, CCL25, CCN1, CCNG1, CCNG2, CCS, CCZ1B, CD109, CD151, CD177, CD302,
CD320, CD34, CD46, CD74, CD82, CDC42, CDH13, CDH18, CDIP1, CDKL2, CEACAM3, CEACAM8, CEBPD, CEL, CEND1, CEP126, CEP135, CERT1, CES2, CFAP184, CFAP410, CFB, CFH, CFLAR, CGB2,
CGREF1, CGRRF1, CHCHD6, CHD3, CHD9, CHM, CHRM2, CHRNG, CHST2, CIPC, CITED4, CLBA1, CLDN15, CLEC3B, CLIP4, CLK4, CLN3, CLN5, CLN8, CMKLR1, CMTM6, CNKSR2, CNNM1, CNNM4, CNTNAP2,
COBLL1, COG5, COL13A1, COL14A1, COL4A5, COL8A1, COLEC12, COMT, COPG2, COQ5, CORO6, COXFA4, CPA4, CPA6, CPD, CPEB4, CPN2, CPNE3, CPNE8, CPSF4, CRACR2B, CRADD, CREB3L3, CREG1, CRIPT,
CRISP3, CRTC1, CRYAB, CRYL1, CRYZ, CRYZL1, CSDE1, CSH2, CSMD2, CSNK1A1, CST3, CTBS, CTF1, CTSB, CTSC, CTSF, CTSK, CTSZ, CTTNBP2, CUL3, CYB561A3, CYB5D2, CYB5R2, CYBA, CYFIP2,
CYP1B1, CYP2S1, CYP3A4, CYP3A43, DAB2, DACT3, DAPK1, DCN, DCTN1, DCTN6, DCUN1D3, DDB2, DDO, DDOST, DDR1, DDR2, DEAF1, DEFT1P, DENND2B, DENND2D, DENND4C, DEPDC7, DGCR5, DGKA, DHRS1,
DHRS2, DHRS3, DHRS7, DIABLO, DIS3, DIS3L, DKK3, DLG2, DMPK, DNAAF1, DNAAF4, DNAH1, DNAH9, DNAI4, DNAJB14, DNAJB9, DNAJC17, DNAJC4, DNASE1L1, DNASE2, DOP1A, DORIP1, DPH5, DPH6, DPM3,
DPPA4, DPY19L2, DPYSL4, DRG2, DSEL, DST, DTWD1, DUSP1, DUSP10, DUSP11, DUSP14, DUSP4, DYNC2LI1, DYNLT3, DYRK1B, DZIP3, E2F7, ECE1, ECHDC2, EDEM2, EDEM3, EDIL3, EDNRA, EEF1A1, EFHC1,
EFNB1, EGFR, EID2B, EIF2A, EIF4A2, EIF4G3, ELK3, ELL, ELL3, EMC2, EMILIN1, EML2, ENPP4, ENTPD7, EPAS1, EPB41L3, EPHA4, EPHA5, EPN3, EPS8L2, ERBIN, ERCC4, ERCC6L2-AS1, ERGIC1, ERGIC2,
ESPN, ESRRB, ETF1, ETFRF1, ETV3, ETV7, EVC, EZH1, F10, F8, FA2H, FAM120C, FAM124B, FAM27C, FAM27E3, FAM3C, FAM43A, FAM53C, FAM89A, FAM8A1, FAP, FAS, FAT4, FAXDC2, FBLN1,
FBLN2, FBLN5, FCAR, FCER1A, FCF1, FCGRT, FERD3L, FEZ1, FGF2, FGF9, FHL1, FHL2, FKBP10, FKBP9, FLNA, FMNL3, FNBP1L, FOCAD, FOLR3, FRAS1, FRG1, FSIP2, FSTL4, FTL, FUCA1,
GAB1, GABBR1, GABRB3, GAD1, GADD45A, GAL3ST4, GALNT11, GALNT15, GALNT2, GALNT5, GAMT, GANC, GAPVD1, GAS7, GBE1, GCFC2, GDF10, GDF15, GDPD5, GEMIN8, GGT1, GH1, GHR, GKAP1, GLB1L,
GLIS2, GMPR2, GNAI1, GNGT1, GNL3L, GNPAT, GNPTAB, GNS, GOLGA8A, GOLGA8B, GPC1, GPD1L, GPM6B, GPR108, GPR137B, GPRC5C, GPS1, GRIA3, GRID2, GRTP1, GSTM5, GSTZ1, GTF2H5, GTF2I, GTF2IRD2,
GYPC, GYPE, H2BC21, H2BC5, H2BC8, H3-3B, HACL1, HAPLN2, HAPLN3, HAS3, HBP1, HBS1L, HDAC10, HEATR5B, HFE, HHAT, HIBCH, HID1, HIPK3, HIPK4, HIRA, HKDC1, HLA-C, HMCN1, HNF4G,
HPS4, HS1BP3, HSD17B14, HSD3B1, HSDL2, HSP90AB2P, HSPA4L, HSPB8, HSPG2, HUWE1, ICAM5, IDH3A, IDS, IDUA, IFIH1, IFIT1, IFNAR1, IFT172, IFT20, IFT80, IGBP1, IGF1R, IGFBP3, IGFBP4, IGFBP7,
IGHA1, IGKC, IGSF21, IKZF4, IL12A, IL17RA, IL1RAP, IL27, IL37, INHBA, INHBB, INPP1, INSM1, INTS6, INTU, IPO11, IPO4, IQCN, IQGAP2, IRAK1BP1, IRAK4, IRS1, IRS4, ISCU, ISY1,
ISYNA1, ITFG1, ITGAD, ITGB7, ITGBL1, ITM2B, ITPKC, ITSN1, IVL, JTB, KANSL1, KCND3, KCNG4, KCNJ10, KCNJ2, KCNK1, KCNK2, KCTD1, KCTD18, KIAA0319L, KIAA1217, KIAA1328, KIAA1586, KIF21A, KIF26A,
KIF26B, KIRREL3, KITLG, KLHL12, KLHL24, KLHL29, KLHL3, KMT2C, KMT5B, KRIT1, KRR1, KRT12, KRT16, KRT17, KRTAP1-1, KRTAP1-5, KRTAP4-4, KRTAP4-5, L1CAM, L2HGDH, LAMA3, LAMA4, LAMB2, LAMB3, LAMC1,
LAYN, LBH, LDLRAD2, LENG1, LETMD1, LHPP, LIF, LIMD1, LIPT1, LITAF, LLGL1, LMBR1, LMCD1, LMO7, LRATD1, LRCH3, LRIG3, LRP1, LRP10, LRP3, LRP5, LRPAP1, LRRC15, LRRC2, LRRC20,
LRRC27, LRRC32, LRRC46, LRRC73, LRSAM1, LSP1, LUC7L, LURAP1L, LUZP1, LY6H, LY96, LYL1, LYST, LZTFL1, MAEL, MAGEA8, MAGED2, MAGED4, MAMDC4, MAN2B2, MAP1LC3A, MAP2K4, MAP3K1, MAP4, MAP9,
MAPK3, MAPK6, MAPK8IP2, MAPT, MARF1, MARVELD3, MASP1, MAST4, MBD5, MBOAT1, MCC, MCCC1, MCL1, MDM2, MDM4, MED11, MED18, MEGF8, MEMO1, MEST, METTL27, METTL8, MFGE8, MFHAS1, MFSD1,
MICU3, MIDEAS, MIMS2, MINPP1, MIR1-1HG, MISO1, MITF, MKNK2, MLLT6, MMP11, MMP12, MMP14, MMP16, MMP2, MOAP1, MOB3C, MOCS1, MOGAT1, MON1B, MON2, MOSMO, MPI, MPP7, MPV17, MR1,
MROH6, MRPL27, MRPL55, MRPS14, MSANTD4, MST1, MTCL1, MTFR1L, MTMR1, MTMR10, MUC4, MVB12B, MYH14, MYL5, MYLK, MYNN, MYO10, MYO15A, MYO5A, MYO5C, MYO6, MYO7A, MYO9A, MZF1, NADSYN1,
NAGPA, NAP1L5, NAV3, NBEA, NBPF11, NBR1, NCF1, NCKAP1, NDRG4, NDUFAF5, NECTIN3, NEDD9, NEK11, NEK6, NEU1, NEU4, NF1, NF2, NFAT5, NFATC1, NFIA, NFKB2, NICN1, NID1, NINJ1,
NKIRAS1, NLGN1, NMD3, NOL3, NOL8, NOP53, NOTCH3, NPEPL1, NPR2, NR0B1, NR1D2, NRDC, NRDE2, NSMCE1, NSRP1, NT5DC1, NUAK2, NUDT18, NUDT2, NUP98, NXPE3, OAS2, OCLN, OFD1, OGFRL1,
OGG1, OLFM1, OMA1, OPA3, OPHN1, OPLAH, OR10C1, OR12D2, OR13C9, OR2A9P, OR4C13, OR4F21, OR51A7, OR52M1, OR52R1, OR5T3, OR5V1, ORMDL1, OSBPL1A, OSER1, OSMR, OSTM1, OTUB2, P4HA2, PABPC4,
PACS1, PACSIN3, PAK3, PANK1, PAPPA, PAQR3, PARD3B, PATJ, PCBP4, PCCB, PCDH1, PCDHB14, PCDHGA10, PCDHGC3, PCED1A, PCGF1, PCGF2, PCNP, PCYT1B, PDCD4, PDE4C, PDE4DIP, PDGFRB, PDK4, PDP2,
PDPR, PDZRN3, PER1, PF4V1, PFDN6, PGF, PGLYRP4, PGPEP1, PHC1, PHF20, PHF21A, PHKB, PHLDA3, PHPT1, PHTF1, PIANP, PIDD1, PIGS, PIGZ, PIK3R1, PIK3R3, PILRA, PIP5K1A, PITRM1, PKD1,
PLA2G4B, PLA2G4C, PLA2R1, PLAGL1, PLCB4, PLCD3, PLD1, PLEKHF1, PLEKHG6, PLEKHM1, PLGLB1, PLPP5, PLTP, PML, PNCK, PODNL1, POLR1C, POLR3H, POMT1, POMZP3, PON2, PORCN, POU2F1, POU2F2, PPARG,
PPCS, PPFIBP1, PPFIBP2, PPIL2, PPM1D, PPM1J, PPM1K, PPM1M, PPP1R11, PPP1R12B, PPP1R13B, PPP1R14A, PPP1R3C, PPP2R1B, PPP2R5C, PPP4R2, PPP4R3A, PRDM11, PRDM2, PRDM7, PRELP, PREPL, PRG4, PRKRA, PRKY,
PRMT8, PRRG2, PRSS12, PSD3, PSG1, PSG11, PSG2, PSG3, PSG4, PSG5, PSG7, PSG8, PSG9, PSTPIP2, PTAR1, PTBP3, PTGER3, PTGES, PTK7, PTP4A1, PTPMT1, PTPN1, PTPN23, PTPN6, PTPRR,
PTPRU, PVT1, PYCARD, PYGL, QPRT, QTGAL, RAB11FIP2, RAB11FIP3, RAB1A, RAB27B, RAB28, RAB40B, RAB7A, RAD52, RALGDS, RANBP2, RAP2B, RASAL2, RB1, RBBP6, RBBP9, RBM15B, RBM18, RBM33, RBPMS,
RCBTB1, RECQL5, RELCH, RERE, RETNLB, REV3L, RGL1, RGPD5, RGS20, RHOBTB3, RHOD, RHOF, RHOJ, RHOQ, RIC1, RILP, RIN2, RMP64, RNASET2, RNF111, RNF13, RNF213, RNF32, RNF44, RNF6,
RNH1, RNPEP, ROM1, RPL24, RPL5, RPLP0P1, RPN2, RPS23, RPS27, RPS27L, RRAD, RRAGB, RRM2B, RSAD1, RSPO2, RSPRY1, RTL8B, RTN2, RTTN, RUFY3, RUSC1, RUSF1, RWDD3, S100A3, S100G,
SALL2, SAMD9L, SBF2, SBNO1, SCEL, SCIN, SCML2, SCN2A, SCRIB, SCRT2, SDC1, SDC4, SEC22B, SELPLG, SEMA3C, SENP5, SERF1A, SERGEF, SERPINE1, SERPINE2, SERPINF1, SERPING1, SESN1, SESN2, SEZ6,
SF3B1, SFRP1, SGIP1, SGK3, SGPP1, SH2B2, SH2D4A, SH2D4B, SH2D6, SH3D19, SH3RF2, SH3YL1, SHF, SIDT2, SIL1, SIM1, SIPA1L2, SIRAL2, SIRPB1, SIRT5, SLC12A4, SLC14A2, SLC16A10, SLC16A4, SLC1A7,
SLC22A3, SLC22A4, SLC23A2, SLC25A23, SLC25A45, SLC26A11, SLC27A1, SLC28A1, SLC2A13, SLC30A9, SLC35A1, SLC35E2A, SLC37A4, SLC38A3, SLC38A6, SLC39A7, SLC43A1, SLC4A11, SLC52A1, SLC66A3, SLC67A1, SLC7A8, SLC7A9, SLC9A7, SLC9C2,
SMAD2, SMAD5, SMG6, SMPDL3A, SMUG1, SNAP23, SNCA, SNED1, SNHG32, SNHG8, SNRPN, SOCS5, SOCS6, SOD2, SON, SOSTDC1, SOWAHA, SP2, SPACA9, SPATA18, SPATA25, SPIN2B, SPMIP8, SPN, SPRR2G,
SPRR4, SPTBN1, SPTSSA, SQSTM1, SRBD1, SRPK1, SSTR1, ST20-AS1, ST6GAL2, ST7, ST7L, STARD10, STARD5, STAT1, STAT2, STAT3, STAT5A, STC2, STK11IP, STK17A, STK40, STMN2, STOM, STOML3, STRIP2,
SUGCT, SULF1, SULF2, SULT1A3, SUPT3H, SUPT7L, SURF1, SUSD1, SUSD2, SUSD4, SUSD6, SVEP1, SVIL, SYNPO2, SYT1, SYT10, SYT11, SYTL1, SZT2, TAF1, TAF11, TAF1C, TAF3, TANC1, TAP1,
TARDBP, TASOR, TAT, TBC1D10C, TBC1D17, TBC1D2, TBC1D24, TBC1D8B, TBC1D9, TCAIM, TCEAL4, TCF7, TCP11L1, TCTA, TENM2, TENT2, TEP1, TERF1, TESK1, TFDP3, TGFBI, TGFBR3, TGFBRAP1, TGS1, THRB,
THSD1, THUMPD3, TIAM1, TICRR, TIGAR, TIMP3, TINAG, TIRAP, TKFC, TLCD5, TLE4, TM6SF2, TM7SF2, TM7SF3, TMEM131, TMEM140, TMEM161A, TMEM168, TMEM230, TMEM248, TMEM25, TMEM254, TMEM263, TMEM267, TMEM35A,
TMEM40, TMEM45A, TMEM59, TMEM63A, TMEM63B, TMEM63C, TMEM65, TMEM67, TMEM68, TMEM69, TMEM79, TMEM87B, TMSB4XP8, TMT1A, TNFRSF10A, TNFRSF10B, TNFRSF10D, TNFRSF11B, TNFRSF14, TNFRSF19, TNFSF14, TNK2, TNS1, TNS3, TOB1,
TOR1AIP1, TP53I3, TP53INP1, TPP1, TRAF3IP3, TRAF4, TRAPPC6A, TRDMT1, TRERF1, TRIAP1, TRIM13, TRIM2, TRIM22, TRIM3, TRIM32, TRIM46, TRPT1, TRPV1, TRUB1, TSC22D3, TSHZ1, TSKU, TSLIG3C, TSPAN6, TSR3,
TTBK2, TTC13, TTC17, TTC9B, TTLL1, TTLL10, TTLL3, TTTY17A, TTTY7, UBE2H, UBE4B, UBQLN1, UBTF, UFL1, UGCG, UGT2B11, UGT8, UNC13A, UNKL, USP15, USP30, USP32, USP33, USP36, UTF1,
UTP15, UTS2B, VAMP1, VAMP2, VARS2, VCAN, VDAC2, VDR, VIT, VPREB3, VPS13B, VPS13C, VPS37A, VPS41, VPS8, VPS9D1, VRK3, VSIR, VWA7, VWA8, VWCE, WAC, WARS2, WASF1, WBP1,
WBP2, WDFY1, WDFY3, WDR35, WDR41, WDR43, WDR55, WDR62, WDR7, WDR70, WDR75, WFDC3, WHRN, WIPI2, WNT5A, YAP1, YBX3, YIPF6, YPEL3, YPEL5, ZBTB16, ZBTB20, ZBTB48, ZBTB7C, ZC3H12A,
ZC3H13, ZC3H6, ZC3H7B, ZC3HAV1L, ZCCHC4, ZER1, ZFAND5, ZFP64, ZFP90, ZFPL1, ZFPM1, ZFR, ZFYVE1, ZFYVE28, ZKSCAN1, ZMAT3, ZMYM4, ZMYM5, ZMYND8, ZNF10, ZNF106, ZNF132, ZNF14, ZNF174, ZNF189,
ZNF226, ZNF251, ZNF253, ZNF28, ZNF334, ZNF337, ZNF33B, ZNF341, ZNF345, ZNF37A, ZNF384, ZNF426, ZNF430, ZNF436, ZNF449, ZNF451, ZNF491, ZNF501, ZNF512, ZNF532, ZNF556, ZNF558, ZNF561, ZNF596, ZNF609,
ZNF611, ZNF614, ZNF619, ZNF652, ZNF658, ZNF658B, ZNF667, ZNF669, ZNF692, ZNF746, ZNF780B, ZNF783, ZNF79, ZNG1B, ZNRF1

Gene list: 18451145-TableS1
Study: PMID:18451145
Link: http://genesigdb.org/genesigdb/signaturedetail.jsp?signatureId=18451145-TableS1
